Organism: Mus musculus
Source: miEAA, miRTarBase mature

microRNAs (5):
- mmu-miR-1224-5p
- mmu-miR-3063-3p
- mmu-miR-465a-5p
- mmu-miR-465b-5p
- mmu-miR-465c-5p

microRNA set: Arl4a
